# Hemianopsia

Organism: Rattus norvegicus
Source: Rat Genome Database disease ontology annotations
Evidence codes: ISO sequence orthology

Partial or complete loss of vision in one half of the visual field(s) of one or both eyes. Subtypes include altitudinal hemianopsia, characterized by a visual defect above or below the horizontal meridian of the visual field. Homonymous hemianopsia refers to a visual defect that affects both eyes equally, and occurs either to the left or right of the midline of the visual field. Binasal hemianopsia consists of loss of vision in the nasal hemifields of both eyes. Bitemporal hemianopsia is the bilateral loss of vision in the temporal fields. Quadrantanopsia refers to loss of vision in one quarter of the visual field in one or both eyes.

Genes annotated directly (3):
- Pus7 (pseudouridine synthase 7): ISO from ClinVar PMID:25741868
- Tafazzin (tafazzin, phospholipid-lysophospholipid transacylase): ISO from ClinVar PMID:25741868
- Tanc2 (tetratricopeptide repeat, ankyrin repeat and coiled-coil containing 2): ISO from ClinVar PMID:25741868

Identifier: DOID:9007776
Synonyms: Altidudinal Hemianopia; Altidudinal Hemianopias; Altitudinal Hemianopsia; Altitudinal Hemianopsias; Binasal Hemianopia; Binasal Hemianopias
Parent terms: is a blindness; is a Vision Disorders
